Organism: Danio rerio
Source: Alliance of Genome Resources disease annotations
Evidence codes: IEA electronic annotation

Associated genes (1):
- cfap65 (cilia and flagella associated protein 65): implicated via orthology, IEA based on CFAP65 (Hsa), Cfap65 (Mmu)

Disease: spermatogenic failure 40
A spermatogenic failure characterized by multiple morphologic abnormalities of the flagella resulting in severely reduced to absent sperm motility and abnormalities of the sperm head that has material basis in homozygous or compound heterozygous mutation in the CFAP65 gene on chromosome 2q35.
Identifier: DOID:0111918
Synonyms: CFAP65-RELATED CONDITION; SPGF40
Parent terms: is a autosomal recessive disease; is a spermatogenic failure
